# lysosome (GO:0005764)

Organism: Caenorhabditis elegans
Source: WormEnrichr library GO Cellular Component AutoRIF
Set type: genes linked to the term through PubMed papers that mention both

Genes (108):
skn-1, apm-3, unc-47, lgg-2, bec-1, alx-1, lin-3, cua-1, atg-18, cup-5, lmp-2, egl-1, pbo-4, ipla-2, cnb-1, ubxn-6, lbp-8, unc-16, nhr-49, unc-46, mml-1, daf-12, unc-40, rab-7, snap-29,
lrr-1, madd-4, zmp-1, usp-50, F56A8.3, mtm-3, atg-16.2, ego-2, eat-3, lipl-4, ges-1, unc-101, tomm-7, rab-3, lgg-1, vps-39, let-23, eak-7, mel-26, did-2, cpl-1, vps-34, lyst-1, acs-7, rpn-10,
daf-2, smcr-8, glb-1, rme-6, mrp-4, madd-3, lars-1, kin-1, scav-3, nhr-80, catp-6, mxl-2, alkb-8, egl-4, vps-33.1, daf-16, atg-2, lig-4, vps-33.2, unc-6, mtm-1, lst-4, prmt-1, elt-2, eva-1,
rme-1, alfa-1, ced-10, daf-3, gld-1, hlh-30, nhx-2, atg-13, epg-5, sir-2.1, glo-4, wht-6, piki-1, arf-1, fzo-1, ced-3, rme-8, glo-3, ogt-1, snx-6, epg-6, agef-1, glo-1, xpo-1, pbo-1,
mdl-1, crn-6, sqst-1, mev-1, daf-4, rab-5, arl-8, sand-1
